# DICER1-AS1

Organism: Homo sapiens
Source: miEAA, NPInter mature

microRNAs (6):
hsa-miR-145-3p, hsa-miR-186-3p, hsa-miR-30b-3p, hsa-miR-346, hsa-miR-371a-3p, hsa-miR-5195-3p
